# proton-transporting V-type ATPase complex (GO:0033176)

Organism: Drosophila melanogaster
Source: FlyEnrichr library GO Cellular Component 2018
Set type: genes annotated to a Gene Ontology cellular component

Genes (25):
- Vha100-1 (Vacuolar H[+] ATPase 100kD subunit 1)
- Vha100-2 (Vacuolar H[+] ATPase 100kD subunit 2)
- Vha100-3 (Vacuolar H[+] ATPase 100kD subunit 3)
- Vha100-4 (Vacuolar H[+] ATPase 100kD subunit 4)
- Vha100-5 (Vacuolar H[+] ATPase 100kD subunit 5)
- Vha13 (Vacuolar H[+] ATPase 13kD subunit)
- Vha14-1 (Vacuolar H[+] ATPase 14kD subunit 1)
- Vha14-2 (Vacuolar H[+] ATPase 14kD subunit 2)
- Vha16-1 (Vacuolar H[+] ATPase 16kD subunit 1)
- Vha26 (Vacuolar H[+]-ATPase 26kD subunit)
- Vha36-1 (Vacuolar H[+] ATPase 36kD subunit 1)
- Vha36-2 (Vacuolar H[+] ATPase 36kD subunit 2)
- Vha36-3 (Vacuolar H[+] ATPase 36kD subunit 3)
- Vha44 (Vacuolar H[+] ATPase 44kD subunit)
- Vha55 (Vacuolar H[+]-ATPase 55kD subunit)
- Vha68-1 (Vacuolar H[+] ATPase 68kD subunit 1)
- Vha68-2 (Vacuolar H[+] ATPase 68 kDa subunit 2)
- Vha68-3 (Vacuolar H[+] ATPase 68kD subunit 3)
- VhaAC39-1 (Vacuolar H[+] ATPase AC39 subunit 1)
- VhaAC39-2 (Vacuolar H[+] ATPase AC39 subunit 2)
- VhaAC45 (Vacuolar H[+] ATPase AC45 accessory subunit)
- VhaM9
- VhaPPA1-1 (Vacuolar H[+] ATPase PPA1 subunit 1)
- VhaPPA1-2 (Vacuolar H[+] ATPase PPA1 subunit 2)
- VhaSFD (Vacuolar H[+]-ATPase SFD subunit)
